Gene set: Infantile multisystem inflammatory disease
Species: Homo sapiens
Database: Enrichr library Rare Diseases AutoRIF ARCHS4 Predictions
Set type: genes associated with a disease
Resource: https://amp.pharm.mssm.edu/geneshot/

Genes (200):
ACOD1, ACSL1, ADA2, ADAM8, ADGRE1, ADGRE2, ADGRE5, ADORA2A, AIF1, AMPD3, AOAH, AP5B1, APOBR, APOL6, AQP9, ARAP1, ARHGAP25, ARHGAP27, ARHGAP30, ARRB2, BCL3, C5AR1, CASP4, CASP5, CCR1,
CCR5, CCRL2, CD274, CD300LB, CD4, CD53, CD68, CD86, CEBPB, CFP, CLEC4E, CLEC7A, CMPK2, CSF2RB, CTSS, CTSZ, CYBB, CYTH1, CYTH4, DDX60L, DHX58, DOCK2, EFHD2, EHD1, ELF4,
EMILIN2, EPSTI1, EVI2B, FCER1G, FFAR3, FGL2, FGR, FMNL1, GBP1, GBP2, GMIP, GPR132, GPR84, GPSM3, GRN, HCK, HCLS1, HELZ2, HK3, HLA-A, HLA-B, HLA-E, ICAM1, IFI35, IFIH1,
IFIT3, IFNGR2, IGSF6, IL10RA, IL17RA, IL1RN, IL27, IL6R, IRF1, IRF5, IRF7, ISG20, ITGAM, ITGAX, LACTB, LAPTM5, LCP1, LCP2, LGALS9, LILRA5, LILRA6, LILRB1, LILRB2, LILRB3, LILRB4,
LITAF, LRRC25, LSP1, LYN, MAN2B1, MGAT1, MMP19, MPEG1, MSC, MX2, MYD88, MYO1F, MYO1G, MYO9B, NCF1, NCF1B, NCF1C, NCF2, NCKAP1L, NFAM1, NFKB1, NFKB2, NFKBIE, NINJ1, NOD2,
NPL, OAS1, OAS2, OASL, OSCAR, PARP12, PARP14, PFKFB3, PIK3AP1, PIK3R5, PILRA, PLAUR, PLBD1, PLCB2, PLEK, PLEKHO1, PLEKHO2, PPP1R18, PRKCD, PTAFR, PTPN6, PTPRC, PTPRE, RASSF5, RELB,
RHOG, RIN3, RNF149, RNF19B, RPS6KA1, SAMHD1, SBNO2, SECTM1, SIGLEC1, SIGLEC14, SIGLEC9, SLAMF1, SLAMF7, SLC15A3, SLC2A6, SLC43A2, SMAP2, SOCS1, SOCS3, SOD2, SPI1, SQOR, STX11, TAP1, TBXAS1,
TCIRG1, THEMIS2, TICAM1, TLR1, TLR2, TLR4, TLR8, TNFAIP2, TNFAIP8, TNFRSF14, TNFRSF1B, TNIP1, TRAF1, TRIM22, TRIM25, TYMP, TYROBP, UNC93B1, VASP, VAV1, VSIR, WAS, WIPF1, ZC3H12A, ZNFX1
